SURAMIN HEXASODIUM
Homo sapiens, DGIdb

Targets (12):
- EHMT2 (euchromatic histone lysine methyltransferase 2): DTC
- POLH (DNA polymerase eta): DTC
- TDP1 (tyrosyl-DNA phosphodiesterase 1): DTC
- KMT2A (lysine methyltransferase 2A): DTC
- POLI (DNA polymerase iota): DTC
- POLB (DNA polymerase beta): DTC
- POLK (DNA polymerase kappa): DTC
- FGF1 (fibroblast growth factor 1): inhibitor; ChEMBL
- HSD17B10 (hydroxysteroid 17-beta dehydrogenase 10): DTC
- APEX1 (apurinic/apyrimidinic endodeoxyribonuclease 1): DTC
- MPHOSPH8 (M-phase phosphoprotein 8): DTC
- GALK1 (galactokinase 1): DTC
